protein C inhibitor-PLAT complex
Sus scrofa, Gene Ontology annotations

A heterodimeric protein complex that contains protein C inhibitor (SERPINA5) and tissue-type plasminogen activator (PLAT); formation of the complex inhibits the serine protease activity of tissue-type plasminogen activator.

Identifier: GO:0036026
Synonyms: PCI-PLAT complex; plasma serine protease inhibitor-PLAT complex; protein C inhibitor-tissue-type plasminogen activator complex; protein C inhibitor-tPA complex; serpin A5-PLAT complex; SERPINA5-PLAT complex
Parent terms: is a serine protease inhibitor complex
Aspect: cellular component
Evidence codes: IEA electronic annotation

Genes annotated directly (1):
- SERPINA5 (serpin family A member 5): part of, IEA
